Organism: Homo sapiens
Source: Enrichr library Reactome 2022
Set type: genes taking part in a curated pathway
Resource: https://reactome.org/download-data

Genes (9):
CD151, COL17A1, DST, ITGA6, ITGB4, LAMA4, LAMB3, LAMC2, PLEC

Gene list: Type I Hemidesmosome Assembly R-HSA-446107
